Large iliac wings
Homo sapiens, DisGeNET, all sources

UMLS: C4024618
Class: Finding

Score 0.1 to 0.3 (6):
ACP5, ATP7A, SMAD4, B3GALT6, AMER1, RNU4ATAC
